Organism: Homo sapiens
Source: miEAA, GO Annotations indirect mature

microRNAs (82):
- hsa-miR-6849-5p
- hsa-miR-374b-3p
- hsa-miR-30e-5p
- hsa-miR-196a-3p
- hsa-miR-96-5p
- hsa-miR-1-3p
- hsa-miR-1228-3p
- hsa-miR-590-3p
- hsa-miR-509-3p
- hsa-miR-4269
- hsa-miR-182-5p
- hsa-miR-6509-5p
- hsa-miR-1271-5p
- hsa-miR-6768-5p
- hsa-miR-30b-5p
- hsa-miR-29b-2-5p
- hsa-miR-6867-5p
- hsa-miR-5696
- hsa-miR-4770
- hsa-miR-3128
- hsa-miR-193b-3p
- hsa-miR-3681-5p
- hsa-miR-4775
- hsa-miR-3681-3p
- hsa-miR-7855-5p
- hsa-miR-664b-3p
- hsa-miR-155-5p
- hsa-miR-377-3p
- hsa-miR-18a-5p
- hsa-miR-574-5p
- hsa-miR-183-5p
- hsa-miR-335-5p
- hsa-miR-376c-5p
- hsa-miR-210-3p
- hsa-miR-30a-5p
- hsa-miR-24-3p
- hsa-miR-193a-3p
- hsa-miR-6088
- hsa-miR-376b-5p
- hsa-miR-140-3p
- hsa-miR-331-5p
- hsa-miR-143-3p
- hsa-miR-376a-2-5p
- hsa-miR-4708-5p
- hsa-miR-335-3p
- hsa-miR-3622a-5p
- hsa-miR-4710
- hsa-miR-411-5p
- hsa-miR-26a-5p
- hsa-miR-7-5p
- hsa-miR-1261
- hsa-miR-128-3p
- hsa-miR-5693
- hsa-miR-4729
- hsa-miR-18a-3p
- hsa-miR-30d-5p
- hsa-miR-892b
- hsa-miR-21-5p
- hsa-miR-92a-3p
- hsa-miR-147a
- hsa-miR-6715b-5p
- hsa-miR-759
- hsa-miR-221-3p
- hsa-miR-216a-3p
- hsa-miR-200c-3p
- hsa-miR-585-5p
- hsa-miR-146a-5p
- hsa-miR-936
- hsa-miR-3910
- hsa-miR-579-3p
- hsa-miR-3911
- hsa-miR-30c-5p
- hsa-miR-8485
- hsa-miR-644a
- hsa-miR-100-5p
- hsa-miR-4797-5p
- hsa-miR-34a-5p
- hsa-miR-548an
- hsa-miR-891a-3p
- hsa-miR-4766-3p
- hsa-miR-548p
- hsa-miR-543

microRNA set: arginine catabolic process (GO:0006527)
